Organism: Homo sapiens
Source: Harmonizome dataset TargetScan Predicted Conserved microRNA Targets
Set type: microRNA
Association: target gene-microRNA associations predicted using conserved miRNA seed sequences
Measurement: association by computational motif search

Genes (218):
ACVR1B, PGBD5, RHEB, RBP7, KCNQ3, PLEKHA8, BOD1L1, KIF1A, GPR26, MICOS10, MMGT1, DIXDC1, POLR2C, TJP2, DUSP18, UBE2D4, ZNF407, ASCL1, H2BC21, ISL1, NEDD4L, TEX261, TENM2, GLS, LASP1,
NCMAP, PPP1R3D, NSUN4, SPOPL, SIRAL2, SAMD12, CEP68, ASIC2, PAPOLG, MLEC, PXMP4, OSBPL2, PIM3, PRPS2, SORCS1, CTDNEP1, ATP1B1, CCNL2, UNC5B, ZNF827, PHF13, FTO, WWP2, DLAT, PRF1,
SSH3, PAFAH1B2, IMPACT, VEGFD, C21orf91, SEC63, PKP1, BLCAP, CALM1, UBQLN1, CADM3, GRB2, SUPT7L, RAPH1, TPD52L2, WTAP, PEDS1-UBE2V1, UBE2V1, GLG1, ARHGAP31, ZC3H12B, GNG12, BAG1, NSF, RSBN1L,
CDV3, ZMYND11, FOXD2, METTL9, PI4K2B, GPT2, MTCH1, PTPN5, LRP6, CNOT2, GID4, BNC2, SYT12, DBN1, POU4F1, ARID3B, PITPNM3, PDGFRA, PRR3, ZSWIM5, ZNF664, SIKE1, ABHD2, ZNF385C, IKZF2,
TNPO2, NKD1, SLC29A4, MAP1LC3B, SRSF2, IPMK, UNC5C, TGIF2, AGAP1, AOC3, TSPAN13, TNRC6C, SPOCK1, TULP4, PLEK, KAT7, CLINT1, SLC7A11, FGF5, SEPTIN3, NFIB, MAP2K4, TBC1D1, BCAS3, GIGYF2,
HNRNPDL, GPC6, SMPD3, PPP2R1A, BRD3, RNF24, WEE2, TMEM209, HNF1B, SP8, NPLOC4, PRKACA, BPTF, TLK2, PRRG1, FBXO45, MN1, ADGRL2, DGAT1, NR2C2AP, TIMM50, NRGN, SRCIN1, AGAP2, RBFOX2,
ATP6V1C2, USP14, LEP, NECAB1, RAI1, GPBP1, FBXL16, FSTL1, KPNA1, NKPD1, PLA2G4C, KCTD20, DBNDD1, NCOR1, ZNF652, TMEM132D, CTIF, PRR11, ATRNL1, ELAVL1, TSHZ2, KCNG3, MMP24, COL26A1, APBB2,
MBD6, EPB41, CAMK2B, KLF9, KDM5A, EPHA5, RANBP10, FLG2, CDK5R2, MYO6, CREBZF, RUNX1, PTGFRN, SLITRK4, ENC1, ZDHHC22, IFT70A, RNF215, MAPK1, FGF12, ADCYAP1, ZEB2, SLC35F2, KDM2A, TLL1,
RLIM, FCHSD1, ZBTB41, ILDR2, C11orf87, ZC3H12C, EYA3, ANKRD52, ZNF24, AGFG1, SPRY3, ACVRL1, ERBB4, PPARA, TMEM26, CLSPN, IL17RA, AGO1

Set: hsa-miR-4520a-3p
Link: http://www.targetscan.org/cgi-bin/targetscan/vert_70/targetscan.cgi?mirg=hsa-miR-4520a-3p
